Phenotype: Decerebrate rigidity
Species: Homo sapiens
Database: Human Phenotype Ontology gene annotations
Description: A type of rigidity that is manifested by an exaggerated extensor posture of all extremities.
Identifier: HP:0025013
Synonyms: Decerebrate posturing
Parent terms: is a Rigidity

Genes with this phenotype in their diseases (5):
- GALC (galactosylceramidase): Infantile Krabbe disease (ORPHA:206436, occasional); Krabbe disease (OMIM:245200)
- GLB1 (galactosidase beta 1): GM1 gangliosidosis type 1 (ORPHA:79255, occasional)
- ASPA (aspartoacylase): Severe Canavan disease (ORPHA:314911, very rare)
- ARSA (arylsulfatase A): Metachromatic leukodystrophy, adult form (ORPHA:309271, very rare); Metachromatic leukodystrophy, juvenile form (ORPHA:309263, very rare); Metachromatic leukodystrophy, late infantile form (ORPHA:309256, very rare)
- PSAP (prosaposin): Metachromatic leukodystrophy, adult form (ORPHA:309271, very rare); Metachromatic leukodystrophy, juvenile form (ORPHA:309263, very rare); Infantile Krabbe disease (ORPHA:206436, occasional); 1 more
